# tubular aggregate myopathy 2

Organism: Rattus norvegicus
Source: Rat Genome Database disease ontology annotations
Evidence codes: ISO sequence orthology; ISS sequence or structural similarity

A myopathy that is characterized by the presence of tubular aggregates in myofibrils and has material basis in heterozygous mutation in the ORAI1 gene on chromosome 12q24.

Genes annotated directly (1):
- Orai1 (ORAI calcium release-activated calcium modulator 1): ISO from OMIM; ISO from ClinVar PMID:23447534; ISS from MouseDO

Identifier: DOID:0080686
Synonyms: TAM2
Parent terms: is a autosomal dominant disease; is a Tubular Aggregate Myopathies
